# azole transmembrane transport

Organism: Sus scrofa
Source: Gene Ontology annotations
Aspect: biological process
Evidence codes: IEA electronic annotation

The directed movement of azoles, heterocyclic compounds found in many biologically important substances, across a lipid bilayer, across a membrane.

Genes annotated directly (1):
- SLC28A1 (solute carrier family 28 member 1): involved in, IEA

Further genes annotated to more specific terms (10):
- SLC38A3 (solute carrier family 38 member 3)
- SLC66A1 (solute carrier family 66 member 1)
- SLC19A2 (solute carrier family 19 member 2)
- SLC25A19 (solute carrier family 25 member 19)
- SLC44A4 (solute carrier family 44 member 4)
- SLC15A4 (solute carrier family 15 member 4)
- SLC38A5 (solute carrier family 38 member 5)
- SLC19A3 (solute carrier family 19 member 3)
- SLC22A1 (solute carrier family 22 member 1)
- SLC22A2 (solute carrier family 22 member 2)

Identifier: GO:0045117
Parent terms: is a transmembrane transport; is a nitrogen compound transport
Child terms with annotated genes: thiamine transmembrane transport (6); L-histidine transmembrane transport (4)
